# TCEAL1

Organism: Homo sapiens
Source: miEAA, NPInter mature

microRNAs (77):
- hsa-miR-1227-3p
- hsa-miR-519e-3p
- hsa-miR-125b-2-3p
- hsa-miR-515-3p
- hsa-miR-16-1-3p
- hsa-miR-148b-3p
- hsa-miR-888-3p
- hsa-miR-30d-3p
- hsa-miR-520a-3p
- hsa-miR-616-3p
- hsa-miR-520c-3p
- hsa-miR-520b-3p
- hsa-miR-4282
- hsa-miR-507
- hsa-miR-607
- hsa-miR-7-1-3p
- hsa-miR-106a-3p
- hsa-miR-20b-3p
- hsa-miR-374b-3p
- hsa-miR-29a-3p
- hsa-miR-526b-3p
- hsa-miR-214-3p
- hsa-miR-19b-1-5p
- hsa-miR-19b-2-5p
- hsa-miR-335-3p
- hsa-miR-449b-3p
- hsa-miR-599
- hsa-miR-581
- hsa-miR-19a-3p
- hsa-miR-373-3p
- hsa-miR-302a-3p
- hsa-miR-20a-3p
- hsa-miR-519b-3p
- hsa-miR-519c-3p
- hsa-miR-544a
- hsa-miR-519d-3p
- hsa-miR-93-3p
- hsa-miR-3160-3p
- hsa-miR-302e
- hsa-miR-320e
- hsa-miR-22-3p
- hsa-miR-30a-3p
- hsa-miR-372-3p
- hsa-miR-664a-3p
- hsa-miR-1297
- hsa-miR-26a-2-3p
- hsa-miR-3145-3p
- hsa-miR-302d-3p
- hsa-miR-761
- hsa-miR-33b-3p
- hsa-miR-4289
- hsa-miR-582-3p
- hsa-miR-1290
- hsa-miR-450b-3p
- hsa-miR-371a-3p
- hsa-miR-1909-3p
- hsa-miR-147a
- hsa-miR-26b-3p
- hsa-miR-302c-3p
- hsa-miR-1262
- hsa-miR-105-3p
- hsa-miR-520d-3p
- hsa-miR-4269
- hsa-miR-557
- hsa-miR-17-3p
- hsa-miR-106b-3p
- hsa-miR-4328
- hsa-miR-592
- hsa-miR-196a-3p
- hsa-miR-520e-3p
- hsa-miR-30e-3p
- hsa-miR-519a-3p
- hsa-miR-496
- hsa-miR-15b-3p
- hsa-miR-126-3p
- hsa-miR-302b-3p
- hsa-miR-129-2-3p
